Disease: Monilethrix
Species: Homo sapiens
Database: Orphanet rare diseases and associated genes
Description: A rare genodermatosis characterized by a hair shaft dysplasia resulting in hypotrichosis.
Identifier: ORPHA:573
Parent terms: is a Isolated hair shaft abnormality

Associated genes (4):
- DSG4 (desmoglein 4): disease-causing germline mutation(s), PMID:16575393 PMID:21495994
- KRT81 (keratin 81): disease-causing germline mutation(s), PMID:9402962 PMID:9665406
- KRT83 (keratin 83): disease-causing germline mutation(s), PMID:15744029
- KRT86 (keratin 86): disease-causing germline mutation(s), PMID:9241275 PMID:22670615
